# synaptonemal complex (GO:0000795)

Organism: Mus musculus
Source: miEAA, GO Annotations indirect mature

microRNAs (23):
mmu-miR-124-3p, mmu-miR-129-5p, mmu-miR-136-5p, mmu-miR-150-5p, mmu-miR-223-3p, mmu-miR-26a-5p, mmu-miR-301b-3p, mmu-miR-302c-3p, mmu-miR-30e-5p, mmu-miR-3110-5p, mmu-miR-344d-3p, mmu-miR-344e-3p, mmu-miR-410-3p, mmu-miR-466f-3p, mmu-miR-466q, mmu-miR-467f, mmu-miR-5125, mmu-miR-5127, mmu-miR-654-5p, mmu-miR-664-3p, mmu-miR-669c-3p, mmu-miR-669m-3p, mmu-miR-7078-3p
